Tyrosinase (TYR)
Therapeutic Target Database, successful target

Gene: TYR
Synonyms: Tumor rejection antigen AB; SK29-AB; Monophenol monooxygenase; LB24-AB
Class: Paired donor oxygen oxidoreductase
EC number: EC 1.14.18.1
Function: Catalyzes the initial and rate limiting step in the cascade of reactions leading to melanin production from tyrosine. In addition to hydroxylating tyrosine to DOPA (3,4-dihydroxyphenylalanine), also catalyzes the oxidation of DOPA to DOPA-quinone, and possibly the oxidation of DHI (5,6-dihydroxyindole) to indole-5,6 quinone. This is a copper-containing oxidase that functions in the formation of pigments such as melanins and other polyphenolic compounds.

Drugs by highest clinical status
Approved: Monobenzone (inhibitor); Hydroquinone (inhibitor)
Phase 3: Multi-epitope peptide melanoma vaccine; Melanoma vaccine
Phase 2: MKC-1106-MT (modulator); Multi-epitope tyrosinase/gp100 vaccine; Polynoma-1
Patented: Benzothiazole analog 1 (inhibitor); Monoamine derivative 2 (inhibitor); Benzimidazole derivative 3 (inhibitor); PMID26815044-Compound-126 (inhibitor); Resorcinol compound 23 (inhibitor); PMID26815044-Compound-H (inhibitor); Benzothiazoline derivative 1 (inhibitor); Resorcinol compound 17 (inhibitor); PMID26815044-Compound-31 (inhibitor); Diamine derivative 1 (inhibitor); Polyhydroxy benzamide derivative 4 (inhibitor); P-coumaric acid derivative 6 (inhibitor); PMID26815044-Compound-118 (inhibitor); PMID26815044-Compound-123 (inhibitor); Aromatic hydrazine carboxyimidoamide derivative 6 (inhibitor); Resorcinol compound 7 (inhibitor); PMID26815044-Compound-49 (inhibitor); Monoamine derivative 1 (inhibitor); PMID26815044-Compound-124 (inhibitor); Aromatic hydrazine carboxyimidoamide derivative 5 (inhibitor); PMID26815044-Compound-121 (inhibitor); Monoamine derivative 3 (inhibitor); Resorcinol compound 15 (inhibitor); Beta-phenyl-alpha,beta-unsaturated carbonyl derivative 3 (inhibitor); Benzothiazole analog 3 (inhibitor); Cyclohexyl carbamate derivative 3 (inhibitor); Beta-phenyl-alpha,beta-unsaturated carbonyl derivative 7 (inhibitor); PMID26815044-Compound-32 (inhibitor); Resorcinol compound 21 (inhibitor); Resorcinol compound 20 (inhibitor); Aromatic hydrazine carboxyimidoamide derivative 4 (inhibitor); PMID26815044-Compound-114 (inhibitor); PMID26815044-Compound-50 (inhibitor); Cyclohexyl carbamate derivative 8 (inhibitor); P-coumaric acid derivative 4 (inhibitor); Resorcinol compound 8 (inhibitor); Resorcinol compound 22 (inhibitor); Aromatic hydrazine carboxyimidoamide derivative 1 (inhibitor); PMID26815044-Compound-115 (inhibitor); Resorcinol compound 24 (inhibitor); Resorcinol compound 2 (inhibitor); Beta-phenyl-alpha,beta-unsaturated carbonyl derivative 14 (inhibitor); Thiazoline derivative 2 (inhibitor); Benzoic acid linked peptide analog 4 (inhibitor); Beta-phenyl-alpha,beta-unsaturated carbonyl derivative 13 (inhibitor); Beta-phenyl-alpha,beta-unsaturated carbonyl derivative 10 (inhibitor); Beta-phenyl-alpha,beta-unsaturated carbonyl derivative 6 (inhibitor); Resorcinol compound 32 (inhibitor); Cyclohexyl carbamate derivative 6 (inhibitor); Polyhydroxy benzamide derivative 1 (inhibitor); PMID26815044-Compound-51 (inhibitor); PMID26815044-Compound-127 (inhibitor); Beta-phenyl-alpha,beta-unsaturated carbonyl derivative 9 (inhibitor); Benzothiazole analog 4 (inhibitor); Benzoic acid linked peptide analog 6 (inhibitor); Resorcinol compound 16 (inhibitor); Benzoic acid linked peptide analog 3 (inhibitor); 3-(phenoxymethyl) benzylamine derivative 5 (inhibitor); Polyhydroxy benzamide derivative 3 (inhibitor); PMID26815044-Compound-93 (inhibitor)
Patented: Resorcinol compound 10 (inhibitor); PMID26815044-Compound-117 (inhibitor); Resorcinol compound 4 (inhibitor); Benzoic acid linked peptide analog 2 (inhibitor); Cyclohexyl carbamate derivative 2 (inhibitor); Resorcinol compound 33 (inhibitor); Nicotinyl hydroxamic acid derivative 1 (inhibitor); Resorcinol compound 1 (inhibitor); Beta-phenyl-alpha,beta-unsaturated carbonyl derivative 2 (inhibitor); Polyhydroxy benzamide derivative 5 (inhibitor); Resorcinol compound 12 (inhibitor); Thiazoline derivative 1 (inhibitor); Thiazolidine derivative 1 (inhibitor); Beta-phenyl-alpha,beta-unsaturated carbonyl derivative 12 (inhibitor); PMID26815044-Compound-64 (inhibitor); Thiazolidine derivative 3 (inhibitor); Resorcinol compound 26 (inhibitor); Beta-phenyl-alpha,beta-unsaturated carbonyl derivative 11 (inhibitor); Cyclohexyl carbamate derivative 1 (inhibitor); P-coumaric acid derivative 3 (inhibitor); Thiazolidine derivative 2 (inhibitor); Resorcinol compound 11 (inhibitor); Beta-phenyl-alpha,beta-unsaturated carbonyl derivative 4 (inhibitor); Resorcinol compound 30 (inhibitor); PMID26815044-Compound-I (inhibitor); Beta-phenyl-alpha,beta-unsaturated carbonyl derivative 5 (inhibitor); Resorcinol compound 25 (inhibitor); Resorcinol compound 31 (inhibitor); PMID26815044-Compound-122 (inhibitor); Resorcinol compound 5 (inhibitor); Diamine derivative 2 (inhibitor); Cyclohexyl carbamate derivative 4 (inhibitor); Dihydroxyfumaric acid derivative 1 (inhibitor); Cyclohexyl carbamate derivative 7 (inhibitor); PMID26815044-Compound-48 (inhibitor); 3-(phenoxymethyl) benzylamine derivative 4 (inhibitor); Polyhydroxy benzamide derivative 2 (inhibitor); Benzimidazole derivative 4 (inhibitor); Beta-phenyl-alpha,beta-unsaturated carbonyl derivative 1 (inhibitor); Resorcinol compound 6 (inhibitor); P-coumaric acid derivative 1 (inhibitor); Aromatic hydrazine carboxyimidoamide derivative 3 (inhibitor); Resorcinol compound 14 (inhibitor); Resorcinol compound 13 (inhibitor); PMID26815044-Compound-52 (inhibitor); Resorcinol compound 28 (inhibitor); 3-(phenoxymethyl) benzylamine derivative 6 (inhibitor); Benzoic acid linked peptide analog 1 (inhibitor); Resorcinol compound 27 (inhibitor); Diamine derivative 3 (inhibitor); Resorcinol compound 9 (inhibitor); Monoamine derivative 5 (inhibitor); P-coumaric acid derivative 2 (inhibitor); Beta-phenyl-alpha,beta-unsaturated carbonyl derivative 8 (inhibitor); P-coumaric acid derivative 5 (inhibitor); Resorcinol compound 34 (inhibitor); Resorcinol compound 18 (inhibitor); PMID26815044-Compound-125 (inhibitor); Aromatic hydrazine carboxyimidoamide derivative 2 (inhibitor); Cyclohexyl carbamate derivative 5 (inhibitor)
Patented: 3-(phenoxymethyl) benzylamine derivative 2 (inhibitor); PMID26815044-Compound-30 (inhibitor); PMID26815044-Compound-116 (inhibitor); Benzothiazole analog 2 (inhibitor); PMID26815044-Compound-47 (inhibitor); Benzoic acid linked peptide analog 5 (inhibitor); Monoamine derivative 4 (inhibitor); Resorcinol compound 19 (inhibitor); 3-(phenoxymethyl) benzylamine derivative 3 (inhibitor); Thiazole derivative 1 (inhibitor); Benzothiazole analog 5 (inhibitor); 3-(phenoxymethyl) benzylamine derivative 1 (inhibitor); Resorcinol compound 3 (inhibitor); Resorcinol compound 29 (inhibitor); PMID29130358-Compound-Figure11(3) (inhibitor)
Investigative: 5-hydroxy-2-(pentylthiomethyl)-4H-pyran-4-one (inhibitor); 1'-(4-Methyl-benzyl)-[1,4']bipiperidinyl (inhibitor); Broussonin C (inhibitor); 1-(3-phenoxypropyl)-4-(piperidin-1-yl)piperidine (inhibitor); 1-hydroxy-3-(4-nitrophenyl)urea (inhibitor); 5-benzhydryl-1,3,4-oxadiazole-2(3H)-thione (inhibitor); ETHISTERONE (inhibitor); 2,2',4,4',6'-pentahydroxychalcone (inhibitor); PHENYLTHIOUREA (inhibitor); DAEDALIN A (inhibitor); SRI-224 (inhibitor); 3-(2,4-dihydroxyphenyl)propionic acid (inhibitor); N-(2,4-dihydroxybenzyl)-3,5-dihydroxybenzamide (inhibitor); 5-(pyridin-4-yl)-1,3,4-thiadiazole-2(3H)-thione (inhibitor); KAZINOL S (inhibitor); 4-adamantyl resorcinol (inhibitor); 5-{8(Z),11(Z),14-pentadecatrienyl}resorcinol (inhibitor); 5,5'-methylenebis(1,3,4-thiadiazole-2(3H)-thione) (inhibitor); 5-(4-hydroxyphenyl)-1,3,4-oxadiazole-2(3H)-thione (inhibitor); 2-(cyclohexylthiomethyl)-5-hydroxy-4H-pyran-4-one (inhibitor); 5-(pyridin-4-yl)-1,3,4-oxadiazole-2(3H)-thione (inhibitor); 5-{8(Z),11(Z)-pentadecadienyl}resorcinol (inhibitor); Crocusatin-K (inhibitor); 3-hydroxyphenethyl 3,4,5-trihydroxybenzoate (inhibitor); 5-(3-hydroxyphenyl)-1,3,4-oxadiazole-2(3H)-thione (inhibitor); 1-(1-phenylethylidene)thiosemicarbazide (inhibitor); OXYRESVERATROL (inhibitor); 4,4'-(ethane-1,2-diyl)dibenzene-1,3-diol (inhibitor); 1-(4-Methylpent-3-en-2-ylidene)thiosemicarbazide (inhibitor); 4-hexyl resorcinol (inhibitor); N-(2,4-dihydroxybenzyl)-3,4,5-trihydroxybenzamide (inhibitor); 2,4,3',5'-tetrahydroxybibenzyl (inhibitor); 5-phenyl-1,3,4-oxadiazole-2(3H)-thione (inhibitor); ASKENDOSIDE B (inhibitor); 2-(butylthiomethyl)-5-hydroxy-4H-pyran-4-one (inhibitor); 1-(2,5-Dimethyl-1H-pyrrol-1-yl)thiourea (inhibitor); 1-hydroxy-3-(4-(trifluoromethyl)phenyl)urea (inhibitor); 1-(1-p-tolylethylidene)thiosemicarbazide (inhibitor); 1-(1,4-diacetylphenyl)dithiosemicarbazide (inhibitor); 1-(Butan-2-ylidene)thiosemicarbazide (inhibitor); 7,8,4'-trihydroxyisoflavone (inhibitor); 4'-(4-Nitrobenzensulfonamide)-4-hydroxychalcone (inhibitor); 2-(hexylthiomethyl)-5-hydroxy-4H-pyran-4-one (inhibitor); 4'-(4-Aminobenzensulfonamide)-4-hydroxychalcone (inhibitor); 2-hydroxyphenethyl 3,4,5-trihydroxybenzoate (inhibitor); 1-(1-(pyridin-3-yl)ethylidene)thiosemicarbazide (inhibitor); 2-hydroxy-3-isopropyl-2,4,6-cycloheptatrien-1-one (inhibitor); 7-(3,5-dihydroxyphenyl)naphthalene-1,3-diol (inhibitor); 5-(6-hydroxynaphthalen-2-yl)benzene-1,3-diol (inhibitor); 1-(3-Phenylallylidene)thiosemicarbazide (inhibitor); 2,2',4,4'-tetrahydroxychalcone (inhibitor); 4'-(Benzensulfonamide)-4-hydroxychalcone (inhibitor); Kazinol C (inhibitor); 1-(4-(benzyloxy)phenyl)-3-hydroxyurea (inhibitor); TROPOLONE (inhibitor); 4'-(4-Fluorobenzensulfonamide)-4-hydroxychalcone (inhibitor); 1-Propylidenethiosemicarbazide (inhibitor); 1-(1-(4-bromophenyl)ethylidene)thiosemicarbazide (inhibitor); 1-Cyclohexylidenethiosemicarbazide (inhibitor); 1-(But-2-enylidene)thiosemicarbazide (inhibitor)
Investigative: 1-(3-Methylbutylidene)thiosemicarbazide (inhibitor); KOJIC ACID (inhibitor); 2-(heptylthiomethyl)-5-hydroxy-4H-pyran-4-one (inhibitor); 1-(4-bromophenyl)-3-hydroxyurea (inhibitor); 5-benzhydryl-1,3,4-thiadiazole-2(3H)-thione (inhibitor); HINOKITIOL (inhibitor); 5,5'-methylenebis(1,3,4-oxadiazole-2(3H)-thione) (inhibitor); 2-(ethylthiomethyl)-5-hydroxy-4H-pyran-4-one (inhibitor); 1-(1-(pyrazin-2-yl)ethylidene)thiosemicarbazide (inhibitor); 7,3',4'-trihydroxyisoflavone (inhibitor); 2,2',4,4'-tetrahydroxy-6'-methoxychalcone (inhibitor); N-butylresorcinol (inhibitor); 1-Ethylidenethiosemicarbazide (inhibitor); 4-(6-hydroxynaphthalen-2-yl)benzene-1,3-diol (inhibitor); 5-phenyl-1,3,4-thiadiazole-2(3H)-thione (inhibitor); 4'-Amino-4-hydroxychalcone (inhibitor); S-2-(o-toluidino)-2-oxoethyl carbamothioate (inhibitor); 5-{8(Z),-pentadecenyl}resorcinol (inhibitor); 1-(1-(4-fluorophenyl)ethylidene)thiosemicarbazide (inhibitor); 4',4-Dihydroxychalcone (inhibitor); 1-(1-(thiophen-2-yl)ethylidene)thiosemicarbazide (inhibitor); 5-cyclohexyl-1,3,4-oxadiazole-2(3H)-thione (inhibitor); 3hydroxy-1-methyl-1-phenylurea (inhibitor); (+/-)-Daedalin A (inhibitor); 2,2'-bi(1,3,4-thiadiazole)-5,5'(4H,4'H)-dithione (inhibitor); 4'-(p-Toluenesulfonamide)-4-hydroxychalcone (inhibitor); N-(2,4-dihydroxybenzyl)-3,4-dihydroxybenzamide (inhibitor); 1-hydroxy-3-phenylurea (inhibitor); SODIUM ZINC DIHYDROLIPOYLHISTIDINATE (inhibitor); 1-Cyclopentylidenethiosemicarbazide (inhibitor); 3,4-dihydroxybenzaldehyde-O-ethyloxime (inhibitor); Kazinol F (inhibitor); 1-(Propan-2-ylidene)thiosemicarbazide (inhibitor); 5-(6-hydroxy-2-naphthyl)-1,2,3-benzenetriol (inhibitor); 5-hydroxy-2-(propylthiomethyl)-4H-pyran-4-one (inhibitor); 2-hydroxy-5-isopropyl-2,4,6-cycloheptatrien-1-one (inhibitor); 5-benzyl-1,3,4-oxadiazole-2(3H)-thione (inhibitor); 1-(3-Oxocyclohexylidene)thiosemicarbazide (inhibitor); Kojic acid-phenylalanine amide (inhibitor); 4-hydroxyphenethyl 3,4,5-trihydroxybenzoate (inhibitor); ROSMARINIC ACID (inhibitor); 6-(3-Hydroxy-phenyl)-naphthalen-2-ol (inhibitor)
